GO term: perinucleolar chromocenter
Species: Sus scrofa
Database: Gene Ontology annotations
Description: A chromocenter adjacent to the nucleolus.
Identifier: GO:0010370
Parent terms: is a chromocenter
Aspect: cellular component
Evidence codes: IEA electronic annotation

Genes annotated directly (2):
- PIWIL2 (piwi like RNA-mediated gene silencing 2): located in, IEA
- TINF2 (TERF1 interacting nuclear factor 2): located in, IEA
